GO term: L-glutamine biosynthetic process
Species: Candida albicans SC5314
Database: Gene Ontology annotations
Description: The chemical reactions and pathways resulting in the formation of L-glutamine.
Identifier: GO:1901704
Synonyms: L-glutamine anabolism; L-glutamine biosynthesis; L-glutamine formation; L-glutamine synthesis
Parent terms: is a L-glutamine metabolic process; is a glutamate family amino acid biosynthetic process
Aspect: biological process
Evidence codes: IBA biological aspect of ancestor

Genes annotated directly (1):
- GLN1 (glutamate--ammonia ligase): involved in, IBA
